Organism: Mus musculus (genes given as human orthologs)
Source: Harmonizome dataset MPO Gene-Phenotype Associations
Set type: phenotype
Association: gene-phenotype associations from phenotyping studies of knockout mice
Measurement: association by various assays depending on phenotype

Genes (10):
- PAX3 (paired box 3)
- EDNRB (endothelin receptor type B)
- MITF (melanocyte inducing transcription factor)
- SOX10 (SRY-box transcription factor 10)
- RECQL4 (RecQ like helicase 4)
- KITLG (KIT ligand)
- ATP7A (ATPase copper transporting alpha)
- ASIP (agouti signaling protein)
- KIT (KIT proto-oncogene, receptor tyrosine kinase)
- TYR (tyrosinase)

Set: absent coat pigmentation
fur or hair is devoid of coloration and appears white (Mammalian Phenotype Ontology, MP_0005171)
Link: http://www.informatics.jax.org/searches/Phat.cgi?id=MP:0005171
